Organism: Homo sapiens
Source: Harmonizome dataset Allen Brain Atlas Adult Human Brain Tissue Gene Expression Profiles (part 2 of 2)
Set type: tissue
Association: gene-tissue associations by differential expression of gene across tissues
Measurement: gene expression by microarray

High expression, continued:
INPP5B TIGD1 NDUFA1 LINC00623 PSMA7 FAM110A MFAP1 PCIF1 THAP10 SAAL1 COL28A1 ZNF34 KMT5B PYGO1 TRIR MTDH MYEF2 XRRA1 SVBP EAPP RMND5A SLC25A38 FAM241A MCM4 ZCRB1
FSD2 MALT1 NRIP3 ZNF749 OSTC CFAP91 TSTD2 MRPL53 FLT3 WFDC8 SASS6 SLC25A5-AS1 PGM2 EXOSC9 PPFIA1 SRSF9 CNPPD1 CDK8 RNF150 GALNT7 CD40 GLMN PAN3 KRTAP4-12 LOC441722
VHRT WAPL NFU1 KLHL3 SUN1 RFLNA CTDSPL2 MGC72080 EPC1 LOC646903 CNPY2 SCML1 MAB21L3

Low expression (1941):
SCAND1, SPPL3, OTOS, C1RL, SPTBN1, PDE6H, LOC400590, WBP11, OR52N4, AGPAT4, VAC14, ARHGDIA, EPCAM, P2RY6, RNF10, CTSV, ZNF687, FST, HDLBP, PABIR2, PRKG2, GNAQ, LARP1, TRPV3, LILRA3,
LDOC1, NUMBL, PAPSS1, CSF2RA, TPTE2P3, ZFYVE1, INKA1, YBX2, PTPN23, CCNI2, UBE2R2, HYOU1, PDGFB, TMEM131, USP11, LRRC8D, GVINP1, AGPAT1, LRRC4B, PML, TM7SF2, EGF, DUSP7, FAM238C, CNGA3,
PLEC, MIER2, KLK5, ACTB, KHSRP, TM9SF4, PPFIA2, TOX2, PRR18, OAS3, MACC1, SELPLG, GDF2, PRKCSH, SPIC, FOXK2, PLD4, ATL1, SDK1, CCN5, TMEM131L, RECQL5, SLC7A3, PSD4, CENPO,
PTPRF, UXS1, HSD17B3, IRS2, SLIT1, CYSRT1, LDB3, ZSWIM6, SNRPD2, HMSD, LRP5, COL25A1, COBL, EPHB2, ALKBH6, CHMP7, ATF5, POMGNT1, CHPF, OSBP, TMPRSS3, GMIP, IGSF10, LOC100289058, GADD45GIP1,
CLIP3, NOLC1, ARMCX2, DTL, KIF12, USP35, TBL1X, TBC1D22A, PLCB2, TENM3, CTAGE4, RAB1B, ATP8A1, IL36R, MRPL55, TMEM100, WNT5B, DEF6, TTC28, SCN7A, ITGAX, TAOK1, ANGPTL4, TEDC1, KDELR1,
PPDPF, POMZP3, PLXNB3, OLR1, FGD3, TBL1Y, REXO1, BLOC1S1, ROR2, MED15, EIF3C, DYNLRB1, CCDC85B, INCA1, C1QC, SIGLEC11, RBP4, RAB11B, JAKMIP1, OR4K1, THEMIS2, FGF23, ARHGAP35, CEBPA, UBALD2,
CHMP1A, KIAA1549, ZC3H3, MRPL49, HAMP, ADAMTS19, AGAP2-AS1, MGC16025, RHCG, PLXNA3, GNG8, IL4I1, FDFT1, ANTKMT, PKD1L2, MAOB, FKBP8, SLC25A48, OR4C12, MYL5, VSTM1, CLDN20, NELFE, ANKRD52, MATN1-AS1,
MRPL41, HUWE1, FOXO1, TEDC2, RUNX2, TAFA4, TADA3, FECH, PIEZO2, EXO1, ACRV1, NCF1C, NAT10, IRAK1, ZBTB45, CFL1, GNPDA1, LILRB5, MAFK, CRACR2A, CLIP2, COG1, LOC391334, PDE6B, CD276,
CBX5, VWA1, SYNE3, RAB20, SYNJ2, SMIM10L2B, CNGB1, CSF1R, TMEM191C, KLRB1, MS4A15, GALNT6, PHF13, APLP1, FLNC, MAGED4B, ZNF213, STARD7-AS1, MAPK8IP1, ZNF710, ADAMTS7, ZFP69B, C19orf53, DLX5, MAGEA5P,
PAMR1, EFCAB3, PXMP4, FAM161B, ERF, LASP1, FN3K, BATF, DOCK4, S100A1, DENND3, MYF6, TNIP1, DCAF4L2, HTR1D, CX3CR1, FZR1, NRP2, VSTM2A, SLC45A3, SNORC, SHKBP1, ANKRD55, RCOR2, LTBP4,
DLX1, THY1, ARFGEF2, RASA3, RAB22A, KRT86, CGB1, POC1A, TNNT3, PLEKHG3, CYB5D1, NBL1, KPNB1, BASP1, FRMPD2, FAM177A1, ABR, PSMB10, RNASET2, CCDC170, GJD4, MAP4K4, DSCAM, PRR13P3, PEAK1,
AKIRIN2, SFRP5, PTRH2, GARIN1A, ACY3, ALDH7A1, C21orf91, SIGLEC10, HBG2, LRP2, RRP36, CCL28, TNIP2, CYP27C1, TBX3, TEX26, ABI3BP, LST1, SH2D3A, RAB5C, RANGAP1, SCARB1, VCP, RNASEH1, MINK1,
GXYLT2, PNKP, MTURN, HSPA1L, ZNF837, CTTNBP2NL, EYA4, CELSR2, POTEKP, CIDEA, FGF13, EGFL6, FIGN, CELF6, PARP1, ISOC2, CXCL8, RHCE, BARX2, CDK18, TMSB10, TCEAL8, GTF2IP1, ARRDC2, ERBB4,
EDDM3A, PYGO2, CPNE5, MYADML2, ALB, TDRD7, PLXND1, PLPPR3, SGSH, LPA, INTS1, CD22, ZFAND3, CDK6, BTC, LMO1, LIME1, ALOX12P2, SUDS3, SHTN1, COPB2, COL9A2, MON1A, SPATC1L, TMEM181,
HHIPL1, HMOX1, PATL2, TNNI3, DMRTC2, SSC4D, CSMD2, SH3TC1, DENND2A, TASL, TMEM53, DUX4L3, BTNL10P, ZMYM3, ARPC5, MEST, SIPA1, RAB36, RTL8C, DPYSL4, NPM3, DNM1P46, PIK3AP1, ATOX1, KRT1,
TUBA1B, NPRL3, ARSA, KCNK2, PI16, CDC42BPB, PRKACA, FETUB, DNAJC13, EHF, CFD, LMF1, ZNRD2, PALM, MARCHF10, PPP6R1, EFNA4, FCGR3B, MT1G, MIR663AHG, ZNF106, KY, ISG15, DEFA5, SPDYA,
BEND4, GAMT, ABHD16B, CCDC196, SLC43A1, CRMA, DOCK5, RASAL1, ZDHHC12, FPR1, PRAF2, HAVCR2, HMGB1P1, IMPG1, DCD, PRXL2B, STX4, EVI5L, AFAP1-AS1, MFSD12, C1QL1, RHOU, ARAP1, FLJ12825, TRAPPC5,
SLC25A21, CORO7, VAV1, DUSP18, TMPRSS12, CNTNAP1, BIN2, PLPPR1, OR2A5, TXNDC5, LMOD2, MEAF6, DDX4, LOC100129781, LETM1, TBC1D28, SMARCA4, GALK2, MNT, TMUB1, SMIM10L2A, DKK2, ZFHX4, TP53TG5, TLR7,
GLYR1, PLIN1, CPSF7, CREB3, DHX37, EIF6, CRYBB2P1, TOM1L2, GCGR, PDGFD, PTAFR, JAKMIP3, CYTH4, GRIP2, C1QTNF6, CSNK1D, ZNF469, ERCC1, WDR24, TMCC3, LRRC7, NUTF2, SCARA3, DIO3OS, NUTM2D,
TLL2, NCAPH, TSR1, TMEM191A, KCNE4, FZD5, FTO, ACTBL2, LOC145837, SH3PXD2A, SMIM24, ARHGAP1, BICC1, SCML4, OS9, DNAJC11, PRICKLE3, L3MBTL1, TACC3, IL4R, TMPRSS11E, CAPZB, TENM2, B3GAT2, RPAP1,
EPHB6, GPR62, PRCC, HOXB6, GLDN, TNK2, LILRB1, ZSWIM4, PEDS1-UBE2V1, WASF2, TSHZ2, SLC48A1, CYP51A1, ADAM29, PLD1, HDGFL1, SSX2B, SMOC1, PLPPR2, TMEM207, LOC399815, CCDC127, EMILIN1, LOC339803, RNF26,
DENND6B, TTF2, TTL, GPIHBP1, HMMR, IQGAP3, TCF3, WDR44, CAPN12, MBNL3, CDH11, TRPM6, CALY, FCGR1BP, DNAJC5, CHP2, INF2, CHADL, TEKTL1, SLC12A7, AJUBA, HHIP, DBNL, HMGCS1, TEKT5,
MAGEC2, CCL1, TMEM132C, OTX1, UGT2B28, BCAS1, SCFD2, PCDH18, C10orf90, ARID5A, OR2T5, STK32C, LAPTM5, CNOT12, CDH2, KCTD20, CALM2, DYNC1LI2, CXCL11, FOLH1, MAST3, PRKAG2, FCGBP, ARMC5, HTR7,
ISOC1, TNFRSF11A, LOC440084, C20orf96, DCLK2, SLC9A2, WNT10A, GPR149, CXADRP3, LRMDA, SF3B4, INO80B, DENND1A, ADGRE2, HSF2BP, SLIT2, APBB2, PCLAF, SUSD3, AKNA, RTKN, NEURL1B, PHLDA3, STX17-AS1, INGX,
TMC6, UCHL1, CIMIP5, PCDH17, CHRM2, BIRC3, PTPRH, PRDM1, OR10Q1, TPRXL, GPR88, MYBPC1, BEX3, DCDC2, CD248, HOXD3, ALOX15B, AOAH, HOXB9, CLINT1, LINC00552, VSTM2B, GJB6, VPS35, BHMT,
UNC93B1, LINC03042, PELP1, RPA4, DLX6, PFN1, GATA2, EGR1, TBC1D10C, TPGS1, ADRA2B, C11orf65, FAAH, SAMD1, TGFB1, HTR4, AGPAT4-IT1, PPP1R16B, DOCK10, ASAP1, EFCAB6, SDC4, BLOC1S3, G6PC3, E2F1,
NOTCH1, OR4P4, TAF10, CSPG5, SNAI3-AS1, FGA, ARHGEF10, GHRH, RENBP, POU3F1, RMI2, LMOD3, GLB1L2, EHD2, FAM219A, FGF10, TBC1D17, BRMS1, HYCC1, SQLE, CIMIP2A, ARPIN, ROBO1, FAM216B, KCNK13,
ITGA9, BAIAP3, AQP4-AS1, STX17, CRYGA, DCC, CD38, LINC00320, SEMA5B, RTL8A, NOVA2, LINC00938, TAF1, EPHB4, ZFHX4-AS1, GRB10, KCNA6, DRD3, DDX49, RNF38, TCHH, MYCNOS, GTPBP6, OSBPL7, C6orf89,
AP3B1, VSTM4, SAMD4B, SLC19A1, P2RY13, NHLH1, CACNG6, SLC16A3, HSPA2, LPAL2, WDFY4, SCAF1, PDLIM4, LOC729683, NKX6-2, PITX2, POR, ALG1L1P, IQGAP1, FMO4, B3GNT9, IGF2BP3, DNAAF9, SYNGAP1, SIN3B,
FZD2, UBA7, EIF5A, GNAI2, RHOG, NTSR1, WASL, PRKAR1B, TDO2, ADARB2, ITSN2, CTAGE11P, LITAF, GDPD2, PHF7, PLSCR3, MIR1915HG, ZNF324B, KCNH6, GABRE, MBOAT7, DNAAF3, ZKSCAN2, LHPP, CABYR,
CRIPT, NENF, PPP2R3B, DUSP9, KCTD17, POLR1A, VILL, ACSL1, TAX1BP3, PGAP6, CABCOCO1, FAM13C, RNF181, PYDC2, C16orf54, SNX1, DKFZP434A062, HBG1, RNASEH2C, TPPP, HENMT1, KXD1, ANP32B, EGLN3, FADS3,
AGRN, SERF1B, PARP3, TRIM51EP, TMEM219, ARHGAP23, CPO, DMRT2, BANF1, CDH1, PLEKHN1, FRYL, ARHGEF5, ALDH1B1, WDR7, LINC00689, AVPR1A, PIF1, C3, NETO1, KLRC1, MT1E, KCNH5, MFSD6, WNK3,
FRMD4B, FTCD, RTF2, EIF3CL, TRAPPC1, GSTT2, ADGRF5P1, SREBF1, TMEM63B, IRF9, PCYT1B, RXRA, TYROBP, HIP1, RAP2B, ADGRE5, SAP130, GTPBP3, GPR39, FMNL2, GNB1, OLIG3, TCF7L2, FBXL7, NICOL1,
INHBB, SLC6A9, FAM201A, GAS2L2, ACLY, NFASC, PPP1R14A, C1orf198, LOC100240735, RWDD2B, ZNF511, MED19, NPY5R, IGSF6, TBC1D22A-AS1, BOLA2, ZNF71, SHISA7, SHISA9, STON2, BTNL8, GFRA1, CDT1, PPP1R15A, TMEM213,
GBP5, DACH2, FAM174C, TOR4A, NEK2, GRN, NCKAP1L, TRIM56, ETFB, RRP7BP, MYL6B, SPMAP2, MIDN, TRIM15, CRB2, BMP8B, MARCHF2, DHCR24, DPYSL5, B4GALNT3, TEX2, PVT1, USP29, UBE4A, KCNQ1DN,
SH3TC2, PSRC1, ASB1, TMED8, ADGRB1, LOC100130331, NAT16, GRIN1, SHB, FHL3, DHRS9, POLR2L, MAST2, PRR5, GRPR, IL17REL, NUDT18, CCND3, BCKDK, PXDN, BEX4, IL17RA, ABCA2, ACP5, NTF4,
OLIG1, P3H2, C1QTNF9B, ATP5IF1, FOXO4, PRDM16, DYNC1H1, CHRM1, GDF1, PPP1R18, SYT5, PDE11A, NDUFAF3, FGFBP2, KIF11, CCDC158, KLRC4, KIF26A, TULP4, CLCN6, LORICRIN, HTR3B, RAC2, ARNT2, PDE4B,
RELB, DNAAF1, NDST1, SPINDOC, MAFG, PLEKHM3, ZRANB3, C1orf53, SEMA3B, USP5, LIMCH1, LOC401913, PDE8A, LOC100128979, ASTN1, S100Z, SLCO1A2, PRRG3, CNGA1, ADA, E2F3, TLN2, MOBP, SLC28A1, CXADR,
TRIM45, ERCC2, KYAT3, TCP11L1, RNF126, CD3G, ARC, PAWR, MAP3K11, B3GNT7, CERS1, MYBPHL, CHRNA9, S1PR5, SP140, LIMD2, MYH9, PNCK, PRR5L, ARPC5L, OPALIN, MAPRE2, MINAR2, HRH2, SLC44A1,
PARP14, MYBPC2, HIGD2B, PEBP4, CCDC157, IL18R1, L3MBTL4, PRH2, RNFT2, SLC29A3, RRP12, TNC, CCL3, F7, MND1, ASCL2, SCGB3A2, CES5A, SPI1, ESYT1, GLRA1, CCDC150, IL22RA2, SLC13A5, PIK3CD,
MT1B, CLCA4, OVCH1, TMEM39B, LOC388849, SP8, DMBX1, TNNT2, PYCR3, DUSP8P1, SHC2, CD6, MBP, PPEF1, GTF2H5, FOXL2, CDH4, OR7E36P, KDR, PTPRN, PJA2, GLI4, TACC1, MYOZ3, OR2M4,
CCDC159, TAF1L, APBB1IP, MYO5B, CARNS1, LOC100268168, FOXP4, RHPN1-AS1, SEPTIN3, MTOR, TIPE3, SNX19, CCDC178, TAF7L, CDV3, SLC1A4, TMEM160, PPM1M, NECAB2, MYB, ZDHHC8, DAAM2, CDC42SE2, BRD4, KIAA0930,
GAL3ST2, ARHGAP24, BATF3, FTH1P14, ARHGEF4, SEC14L5, TEK, MRPS27, SYT6, ZFR2, DMWD, NEO1, ELANE, RAB40B, TSEN34, LRRC8E, PRKCI, ZDHHC24, HSPB1, CXCL14, GNAO1, IFNGR2, PAM16, EGFL7, H1-1,
LINC00923, PRKCQ, ADCY7, ANLN, TAFA1, LOC392196, ZNHIT1, PRDX6, ORAI1, TMEM234, PFDN1, CSDE1, VTI1A, CFTR, DAXX, DCX, SLC10A4, NLGN3, LINC01233, RGS14, NEK10, HBQ1, MYH15, ELL2, MAGI3,
GDI1, RNF208, POMP, WBP2, IGF1R, LIMD1, TMSB4Y, EFHD1, MSH3, TBC1D14, LGI3, RPS26P11, ITGA2, SELE, VPS39, OR1D5, KCNH8, KLHL14, RSPH14, KIF17, PTPN14, ATP13A2, GARIN1B, OR13C5, FRAS1,
NPY2R, MCMDC2, PSMB2, RBM20, MYRF, LPCAT2, PDLIM7, FAT4, USH1C, NCAM1-AS1, ARHGEF1, RASD2, DAPK2, CD86, CORO2B, RUNX1-IT1, LAMTOR1, FAM204A, PHLPP1, NAV1, EYA1, C6orf62, GALNT2, LSMEM2, C1QB,
SLC27A4, NCAPD2, LOC646719, RASA4CP, NR2E1, SNX4, TOP1MT, TMT1B, ADM, FUOM, GLG1, STK24, SH3BGRL3, PIERCE1, DCAKD, CCNY, RHOB, COX6B1, MAG, MKI67, ZCCHC24, STBD1, AGBL1, STAP2, ACOX3,
POU2AF1, LAYN, KRT17P5, VCX, CNDP2, SIGLEC7, ATP5F1D, SLC17A8, TIMP2, PRSS35, TRIM63, TOMM20, TEX13B, DDR1, SLC17A3, KPNA3, RASGRF2, MT1H, TRIM14, DMGDH, ANKRD18DP, CHPF2, GJD3, MTCP1, ARG1,
LIAT1, CYLD, GIT1, SPC24, ABLIM2, MOCS1, LINC00652, IPO11, PTP4A3, CYB5R2, NCKAP5, DLL3, CPOX, ADAD2, MSANTD1, CTNND2, DEPDC7, JOSD2, TMEM229A, MVB12B, TP53I13, PTPN7, DLX4, BTBD9, SIRPD,
CSPG4, KNDC1, C4orf50, EXOC6B, ADGRA1, DPYS, DYNLL1, ARVP6125, VARS1, KIF13B, OTOGL, CPNE4, AREG, RHPN1, MATN4, ISG20, LOC100289350, SGK2, VWA5A, OSBPL3, NIPA1, FXYD5, TTYH2, ANGEL1, PDE8B,
TTBK2, MLEC, GPR4, CLEC9A, FAM124A, SPRR2G, HTR2C, TTLL10, REP15, ANKRD65, ZNF593, NID2, FBXO32, ADD1, LAMA1, LHX6, CHRNA1, OC90, CAPG, CHRM5, MAL, ERBB3, PAX8-AS1, MVK, NWD1,
FYB1, FOSB, RLN2, NUDT14, OXGR1, NGRN, POLD4, BBS2, OR11H12, GPR160, C9orf152, SH2D2A, NFATC2, CPNE2, YY1P2, PCDH20, IDS, BABAM2, SOWAHD, PRKCQ-AS1, WHRN, MAD1L1, ROMO1, SDC3, ENPP2,
HOXA4, LOC645752, CACNB1, YJEFN3, ZDHHC22, CACNA2D4, CARHSP1, ABCC4, TUBA3D, ANKMY2, FSCN1, LRRTM2, CNTN5, LOC390705, SIRPG, SGCG, ZNF517, FANCL, HOXA3, KLRC2, CFAP73, USP14, WIPF1, WDR35, SKAP1,
HCAR3, P2RY2, RTBDN, COL4A5, ULK4, FMO5, FYCO1, PTGER3, GAB2, HCFC1R1, GLUD2, SLX1A, NEIL2, CTRB2, SUMF1, PGAP2, HTR2A, UAP1L1, CPEB2, DHCR7, MT1X, LY96, CDKN1C, PCDH19, NIPAL4,
RAB2A, FOXQ1, CARD10, IL26, NOX4, UBL4B, RBBP8NL, SAR1A, TULP2, ADAP1, TDRD5, S100A16, LCP2, POU6F2, XPR1, GJC2, COPG1, FOLH1B, CENPE, GPR37, FAM90A1, SUSD5, PDYN, SYN1, SPEF1,
CRIP2, TVP23A, ZMYM2, AKR1B10, UQCRQ, CNTNAP2, CDH19, PPM1F, HMG20B, VSTM2L, STXBP6, ITCH, DGAT2, BRD3OS, ATP2B4, SIL1, OPA1, FKBP9P1, SAMSN1, ANO9, KLHL35, SLC10A1, SAPCD2, LRRC55, GOT1L1,
SLC5A11, GLIS3-AS1, SCIMP, EVI2A, ELAVL2, TATDN2, IFITM3, DRC12, CTXN1, ERMN, NOL6, LINC00470, SP110, CHCHD5, STK40, SFTPC, PTPRD, NKX3-1, TMEM258, GNG7, PADI2, PLAAT3, PPP2R2C, MPV17L2, USP10,
DOCK1, VIP, PHKB, LOC727803, LYZL4, KNCN, PCDH15, DNAJB13, THBS4, TOMM6, EPN1, SYTL3, FKBP15, WNK1, DTD1, CIAO1, SHISA4, BASP1-AS1, ASAP3, BRI3, FNDC3B, ANKRD13C-DT, TNS1, LOC441454, ARPC2,
PEX5L, KIF5B, RHOA, KCNA4, ITGB7, HGS, HCLS1, AIF1, C12orf42, EIF2AK2, LETR1, CD33, WDR1, IKBIP, C4orf36, AK7, ARL8A, CNOT11, FAM194C, PREX1, TINCR, FCGR3A, MRPS33, VASH2, LPCAT1,
HLA-DRB3, TMEM132E, KDM5D, DSCAML1, ZEB2, RCSD1, SFRP2, LCNL1, KLHL25, MGC16275, SENP5, NYAP1, MARK4, CDC42EP2, OTUD6B, ZFHX3, NDE1, CHRND, ERLN, PTPRO, LOC284072, POPDC3, DENND1C, ADAP2, DHODH,
SLC17A6, PRDM16-DT, DYNC1I2P1, F12, MAN1B1-DT, TECPR1, UCP2, DUSP22, MB, TSGA10, GATA1, EMC10, ATMIN, ACIN1, ADAM23, SLC7A5, TRIM5, ITGA7, CARTPT, OSBPL8, HRH1, CARM1, ALOX5AP, SNX10, CHI3L2,
CTIF, KRT14, FMN1, ENOSF1, CPLX3, OSM, RGS18, CHRNA7, CCDC77, TENM4, PP12613, SLC29A4, TMTC2, PCYT1A, C10orf67, SH3BP4, LDAH, ATP6V0A4, CRYBB1, SMARCD1, MCTP2, RHOQP3, TMEM91, MOG, SILC1,
CFAP119, DIAPH2, HSPBP1, KCNIP3, CAP1, B9D1, FAM149A, PKP3, AIRE, DYSF, BHLHE40, EXOC3-AS1, CPT1C, ATXN3, MEIOB, EPN2, VPS18, DAW1, RIMBP2, CCDC92, SLC23A2, COL6A5, KCNJ10, STUM, ATP11A,
TOX, LPAR1, SOX10, PRKACB, CNP, LOC100131170, MAST4, APLF, HPGDS, FKBP5, LIN28B, RAB7A, ATP2C2, ACER3, ILDR2, PCARE, WNT6, ST8SIA4, CANX, PTDSS1, LY86, CLPTM1L, EDIL3, PCSK1, NRARP,
SLC25A29, TBC1D13, LIN7B, SLC30A10, DPYSL2, AKT1S1, ADGRG2, LAMP1, SARAF, LINC00260, OR7E24, PGM2L1, PIK3CB, NFE2L1, ZNF488, LDB2, NRSN2, SHROOM4, CHGA, HOXB3, HHATL, C1orf52, SERINC5, LOC150519, EVL,
TANC2, DNAH6, PTPRS, KL, RBMY1A1, RHBDL2, UBE2L3, LHFPL2, DUSP6, PRMT6, SLC6A11, SH3RF2, ST3GAL5, HCN2, KLK6, MAP7D2, FKBP11, NKRF, RAC3, FAM30A, AK5, LYL1, FOXI1, RIOX2, VAT1,
AGMAT, PSENEN, PTPRE, DDN, PARD6G-AS1, NLE1, SYNJ1, CD226, HABP2, SIVA1, TECPR2, GGN, SYDE2, CBX4, RAD51D, ABHD4, TMOD4, ARHGAP39, SLC9A9, TSPYL5, CRYBG2, EPB41L2, LRRC2, CAPN13, CD63,
DPP3, AFAP1, PPP1R3G, UTP25, YWHAB, YWHAZ, PDCL3, ADCY9, PDE7B, ADRA2C, MMP17, DNAJC22, IRAG1, BTBD16, TNFRSF10B, SH2D5, SOS1, LINC01102, PRPF40B, CHEK1, SGK3, RIN2, TH, RAB3IL1, TANGO2,
LINC01098, USP17L8, CCL17, SLC30A1, TUBB3, ZNF771, LINC00319, GNAZ, VCF1, KCNJ5-AS1, CDH8, HCFC1, TTN, SALL1, ACBD5, TGIF1, CARD14, FYN, CNPY3, TIMM50, JAM3, RAB7B, RNF125, SLC67A1, ADAM28,
PLB1, GH1, EDN1, AKAP10, VCX2, NKAIN3, THBS2, ZNF449, RANBP3L, MTTP, LARP6, RTP1, SDF2L1, NDRG1, PCDH7, ATP13A4, HTR1F, PAK1IP1, ENTREP3, CDH9, KLRC3, SATB2, ENDOU, TFEC, TMEM235,
ALCAM, SMYD5, ZMAT4, TBC1D26, PRMT2IP, UPF2, HSP90AA1, SLAMF7, MRPL2, PSTPIP1, LOC100294033, HSF1, LHX2, RIMBP3, KCNJ2, OR2T4, MAPK13, FABP3, B9D2, CCNB3, NUDT16, FGD4, ZER1, POU3F2, CD68,
IQCJ, KCNB1, LIMS2, CHD3, EMX2OS, CALM3, TLR4, TAL1, PAM, CHRM3, RRP9, SOD1, OAF, UBE2MP1, KIF21B, PLP1, SLC39A4, NKX6-1, CMIP, TTC23L, CST3, BORCS5, CTNNA1, LY86-AS1, SHOX,
PFKFB3, GLUD1, GPC4, IL21R, DLEU7, ZNF358, CRYGD, SLC2A4, GRIN3A, TTC29, TUBB7P, MAGEA12, LINC00545, PCDH8, ADRA1D, MX2, BCL11A, BEX1, TBC1D7, CCDC191, IL27RA, SCAMP2, LOC729458, ACTN1, MRAP,
ASIC4, PSME4, NIM1K, LOC339352, SLC12A6, LY6H, ACOT8, RAB14, NFE2, EMG1, TRADD, PAPLN, MAPK3, AP2B1, FGFR1OP2, ZNF503, SYT10, CAT, ARHGAP25, EYA2, DYDC2, BCL3, TNFAIP6, MACIR, OLIG2,
SPHK1, MOGAT1, GPATCH11, UBAP2L, KLF4, GLRX5, SESN3, KIAA1671, NR2F2, TCEAL4, EEIG1, TSC22D1, TRAF1, RD3, RGS4, CH25H, HORMAD1, ALK, ELAPOR1, BACE2, FAM174B, CRYBG3, CNKSR3, RAB6A, RBM19,
TMEM268, EXOC3L1, FAM120A, YWHAH, ANKRD24, COL20A1, UGT8, CLPB, SLC2A5, MAFF, ZC3HAV1, ZNF846, LOC375196, NANOS3, LYRM9, UTP4, EFS, PLCG2, GRPEL1, TOX3, PRRG1, CPD, CEBPB, PMCH, GRIN2B,
USB1, ADGRG6, C2CD4C, SMARCAL1, LCK, CCDC71L, CPM, ALDH3B1, IGSF5, BCL2, GRAMD1C, CDH6, HHAT, APOC1, SRP14P1, ARHGAP15, COL26A1, PPIF, SCCPDH, GRAMD4, CREG2, NTSR2, CMTM8, TNFSF13B, PIK3C2B,
EEPD1, POPDC1, CFAP276, WNT10B, FTH1P20, RFFL, DEUP1, MPST, HRK, PPP2R2A, CITED4, BRAP, TPPP3, ZNF713, BCAN, FHAD1

Gene set: I-II
